Organism: Homo sapiens
Source: miEAA, NPInter mature

microRNAs (2):
hsa-miR-186-3p, hsa-miR-615-3p

microRNA set: PDCD5
